Gene list: PPFIA3
Species: Homo sapiens
Database: Harmonizome dataset Pathway Commons Protein-Protein Interactions
Description: protein tyrosine phosphatase, receptor type, f polypeptide (PTPRF), interacting protein (liprin), alpha 3. The protein encoded by this gene is a member of the LAR protein-tyrosine phosphatase-interacting protein (liprin) family. Liprins interact with members of LAR family of transmembrane protein tyrosine phosphatases, which are known to be important for axon guidance and mammary gland development. Liprin family protein has been shown to localize phosphatase LAR to cell focal adhesions and may be involved in the molecular organization of presynaptic active zones. [provided by RefSeq, Jul 2008] (NCBI Entrez Gene Database, 8541)
Link: http://www.ncbi.nlm.nih.gov/gene/8541
Set type: interacting protein
Association: protein-protein associations from low-throughput or high-throughput protein-protein interaction data
Measurement: association by data aggregation

Genes (147):
CATSPER4, PTPRD, CACNA1A, L1CAM, CATSPER3, HTR3A, CACNB2, PTPRG, RYR2, TRPM7, CD109, LGALS3, CACNA2D2, HTR3D, STIM1, PPP2R5B, TRPV2, CD59, GNAI2, TRPM1, DAG1, TRPV3, CATSPER2, PTPRF, CNGA1,
TRPC5, TRPC4, P2RX1, PPP2R5E, TRPV5, CACNA1E, HTR3C, PLXNB2, MOB4, STRN4, TRPC6, CSPG4, PPFIBP1, PPP2R1A, TRPC1, HLA-A, ITGB1, CACNA2D3, PPP2R1B, TFRC, CCT3, CD276, PPP2R2A, TRPM6, CTTNBP2,
CCT6A, CCT7, PPP2R2D, ITGA5, TRPV4, SLC1A5, CATSPERG, SYT1, SRI, TRPV1, CD44, GIT1, HTR3B, MPZL1, SLC17A7, PROCR, CACNA1C, TRPM8, CACNG4, CACNB1, PPFIBP2, PIK3R1, NRF1, PPP2R5C, PPME1,
RAB10, CTTNBP2NL, TRDN, CACNB4, TCP1, PPP2R5D, CPM, TRPC4AP, TRPV6, FKBP1B, GAPDH, ORAI1, ATP2B3, TRPM3, CCT4, VTN, FOLR1, MCOLN2, ATP2B4, MCOLN1, CEP43, CCT2, CATSPER1, CCT5, TRPM2,
SLC18A3, PDIA6, ATP2B2, CAST, ENG, PPFIA2, PTPRS, CACNA1D, RYR3, ITPR2, STRIP1, P4HB, JCHAIN, ERC2, CNGB1, SLC18A2, STRN3, RYR1, TPCN1, MCOLN3, TPCN2, CACNG2, CCT8, CACNB3, ITPR3,
RAB3A, CLIC2, IGBP1, CATSPERB, CACNA1B, ITPR1, TRPC3, SLMAP, CD55, PTPRU, VAMP2, TRPC7, PPP2R3B, UBC, PPFIA1, PPP2CA, STRN, PPP2R5A, CATSPERD, DSG2, ATP2B1, TRPA1
